Organism: Homo sapiens
Source: miEAA, GO Annotations indirect mature

microRNAs (14):
hsa-miR-106a-5p, hsa-miR-124-3p, hsa-miR-130a-3p, hsa-miR-181d-3p, hsa-miR-192-5p, hsa-miR-197-3p, hsa-miR-204-5p, hsa-miR-21-5p, hsa-miR-215-5p, hsa-miR-24-3p, hsa-miR-29b-3p, hsa-miR-346, hsa-miR-877-3p, hsa-miR-887-3p

microRNA set: positive regulation of T-helper 1 cell cytokine production (GO:2000556)
